Phenotype: Progressive microcephaly
Organism: Homo sapiens
Source: Human Phenotype Ontology gene annotations
Progressive microcephaly is diagnosed when the head circumference falls progressively behind age- and gender-dependent norms.
Identifier: HP:0000253
Synonyms: Microcephaly, postnatal, progressive; Microcephaly, progressive; Progressively abnormally small cranium; Progressively abnormally small skull
Parent terms: is a Secondary microcephaly

Genes with this phenotype in their diseases (94):
- ACBD5 (acyl-CoA binding domain containing 5): retinal dystrophy with leukodystrophy (OMIM:618863, 1/1)
- ACO2 (aconitase 2): infantile cerebellar-retinal degeneration (OMIM:614559)
- AGTPBP1 (ATP/GTP binding carboxypeptidase 1): Pontocerebellar hypoplasia type 1 (ORPHA:2254, frequent)
- ALG1 (ALG1 chitobiosyldiphosphodolichol beta-mannosyltransferase): ALG1-CDG (ORPHA:79327, frequent)
- ALG12 (ALG12 alpha-1,6-mannosyltransferase): ALG12-congenital disorder of glycosylation (OMIM:607143, 1/1); ALG12-CDG (ORPHA:79324, frequent)
- ALG9 (ALG9 alpha-1,2-mannosyltransferase): ALG9-CDG (ORPHA:79328, frequent)
- ARFGEF2 (ARF guanine nucleotide exchange factor 2): periventricular heterotopia with microcephaly, autosomal recessive (OMIM:608097)
- ASNS (asparagine synthetase (glutamine-hydrolyzing)): congenital microcephaly - severe encephalopathy - progressive cerebral atrophy syndrome (OMIM:615574)
- ATP6V0A2 (ATPase H+ transporting V0 subunit a2): Wrinkly skin syndrome (ORPHA:2834, very frequent); wrinkly skin syndrome (OMIM:278250); Autosomal recessive cutis laxa type 2, classic type (ORPHA:357074, very frequent)
- ATP6V1A (ATPase H+ transporting V1 subunit A): Autosomal recessive cutis laxa type 2, classic type (ORPHA:357074, very frequent)
- ATP6V1E1 (ATPase H+ transporting V1 subunit E1): Autosomal recessive cutis laxa type 2, classic type (ORPHA:357074, very frequent)
- BCKDK (branched chain keto acid dehydrogenase kinase): branched-chain keto acid dehydrogenase kinase deficiency (OMIM:614923, 17/20)
- BRAT1 (BRCA1 associated ATM activator 1): neonatal-onset encephalopathy with rigidity and seizures (OMIM:614498)
- CASK (calcium/calmodulin dependent serine protein kinase): syndromic X-linked intellectual disability Najm type (OMIM:300749); X-linked intellectual disability, Najm type (ORPHA:163937, very frequent)
- CC2D1A (coiled-coil and C2 domain containing 1A): intellectual developmental disorder, autosomal recessive 3 (OMIM:608443, 1/10)
- CCDC88A (coiled-coil and HOOK domain protein 88A): PEHO-like syndrome (OMIM:617507, 3/3)
- CDC42 (cell division cycle 42): Takenouchi-Kosaki syndrome (OMIM:616737, 2/2)
- CDC45 (cell division cycle 45): Meier-Gorlin syndrome 7 (OMIM:617063, 12/13)
- CDKL5 (cyclin dependent kinase like 5): developmental and epileptic encephalopathy, 2 (OMIM:300672)
- CLP1 (cleavage factor polyribonucleotide kinase subunit 1): pontocerebellar hypoplasia type 10 (OMIM:615803)
- COG1 (component of oligomeric golgi complex 1): COG1-congenital disorder of glycosylation (OMIM:611209); COG1-CDG (ORPHA:263508, occasional)
- COG7 (component of oligomeric golgi complex 7): COG7-congenital disorder of glycosylation (OMIM:608779, 3/3); COG7-CDG (ORPHA:79333, frequent)
- COG8 (component of oligomeric golgi complex 8): COG8-CDG (ORPHA:95428, occasional)
- DIAPH1 (diaphanous related formin 1): Progressive microcephaly-seizures-cortical blindness-developmental delay syndrome (ORPHA:477814, very frequent)
- DOLK (dolichol kinase): DK1-CDG (ORPHA:91131, occasional)
- DPM2 (dolichyl-phosphate mannosyltransferase subunit 2, regulatory): Congenital muscular dystrophy with intellectual disability and severe epilepsy (ORPHA:329178, frequent)
- EFTUD2 (elongation factor Tu GTP binding domain containing 2): mandibulofacial dysostosis-microcephaly syndrome (OMIM:610536)
- EMC1 (ER membrane protein complex subunit 1): Global developmental delay-visual anomalies-progressive cerebellar atrophy-truncal hypotonia syndrome (ORPHA:480898, frequent)
- ERCC6 (ERCC excision repair 6, chromatin remodeling factor): Cockayne syndrome type 3 (ORPHA:90324, occasional)
- ERCC8 (ERCC excision repair 8, CSA ubiquitin ligase complex subunit): Cockayne syndrome type 3 (ORPHA:90324, occasional)
- EXOSC3 (exosome component 3): pontocerebellar hypoplasia type 1B (OMIM:614678); Pontocerebellar hypoplasia type 1 (ORPHA:2254, frequent)
- EXOSC8 (exosome component 8): Pontocerebellar hypoplasia type 1 (ORPHA:2254, frequent)
- EXOSC9 (exosome component 9): Pontocerebellar hypoplasia type 1 (ORPHA:2254, frequent)
- EXTL3 (exostosin like glycosyltransferase 3): immunoskeletal dysplasia with neurodevelopmental abnormalities (OMIM:617425, 1/9)
- FAR1 (fatty acyl-CoA reductase 1): Fatty acyl-CoA reductase 1 deficiency (ORPHA:438178, frequent)
- FOXG1 (forkhead box G1): FOXG1 disorder (OMIM:613454, 9/9)
- GLYCTK (glycerate kinase): D-glyceric aciduria (ORPHA:941, occasional)
- GOLGA2 (golgin A2): developmental delay with hypotonia, myopathy, and brain abnormalities (OMIM:620240, 1/1)
- GOT2 (glutamic-oxaloacetic transaminase 2): developmental and epileptic encephalopathy, 82 (OMIM:618721, 4/4)
- GRIA2 (glutamate ionotropic receptor AMPA type subunit 2): neurodevelopmental disorder with language impairment and behavioral abnormalities (OMIM:618917, 4/28)
- GTPBP2 (GTP binding protein 2): Jaberi-Elahi syndrome (OMIM:617988, 1/1)
- IQSEC2 (IQ motif and Sec7 domain ArfGEF 2): Severe intellectual disability-progressive postnatal microcephaly-midline stereotypic hand movements syndrome (ORPHA:397933, frequent)
- ISCA1 (iron-sulfur cluster assembly 1): Multiple mitochondrial dysfunctions syndrome type 5 (ORPHA:569274, occasional)
- LAMB2 (laminin subunit beta 2): Pierson syndrome (OMIM:609049, 2/4)
- LGI3 (leucine rich repeat LGI family member 3): intellectual developmental disorder with muscle tone abnormalities and distal skeletal defects (OMIM:620007, 1/16)
- MDH1 (malate dehydrogenase 1): developmental and epileptic encephalopathy, 88 (OMIM:618959)
- MECP2 (methyl-CpG binding protein 2): Rett syndrome (ORPHA:778, very frequent); severe neonatal-onset encephalopathy with microcephaly (OMIM:300673)
- MFSD2A (MFSD2 lysolipid transporter A, lysophospholipid): microcephaly 15, primary, autosomal recessive (OMIM:616486)
- MGAT2 (alpha-1,6-mannosyl-glycoprotein 2-beta-N-acetylglucosaminyltransferase): MGAT2-CDG (ORPHA:79329, frequent)
- MPC1 (mitochondrial pyruvate carrier 1): mitochondrial pyruvate carrier deficiency (OMIM:614741, occasional)
- NAPB (NSF attachment protein beta): developmental and epileptic encephalopathy 107 (OMIM:620033, 1/1)
- NDUFS1 (NADH:ubiquinone oxidoreductase core subunit S1): mitochondrial complex I deficiency, nuclear type 5 (OMIM:618226, very rare)
- PAFAH1B1 (platelet activating factor acetylhydrolase 1b regulatory subunit 1): Lissencephaly due to LIS1 mutation (ORPHA:95232, frequent)
- PCDH12 (protocadherin 12): diencephalic-mesencephalic junction dysplasia syndrome 1 (OMIM:251280, 3/3)
- PCLO (piccolo presynaptic cytomatrix protein): pontocerebellar hypoplasia type 3 (OMIM:608027)
- PLAA (phospholipase A2 activating protein): neurodevelopmental disorder with progressive microcephaly, spasticity, and brain anomalies (OMIM:617527, 7/7)
- PNKP (polynucleotide kinase 3'-phosphatase): microcephaly, seizures, and developmental delay (OMIM:613402)
- PNPO (pyridoxamine 5'-phosphate oxidase): pyridoxal phosphate-responsive seizures (OMIM:610090)
- POMK (protein O-mannose kinase): muscular dystrophy-dystroglycanopathy (congenital with brain and eye anomalies), type a, 12 (OMIM:615249)
- PPT1 (palmitoyl-protein thioesterase 1): neuronal ceroid lipofuscinosis 1 (OMIM:256730)
- PTRH2 (peptidyl-tRNA hydrolase 2): neurologic, endocrine, and pancreatic disease, multisystem, infantile-onset 1 (OMIM:616263)
- PUS3 (pseudouridine synthase 3): Severe growth deficiency-strabismus-extensive dermal melanocytosis-intellectual disability syndrome (ORPHA:488627, frequent)
- PYCR2 (pyrroline-5-carboxylate reductase 2): PYCR2-related microcephaly-progressive leukoencephalopathy (ORPHA:481152, very frequent)
- QARS1 (glutaminyl-tRNA synthetase 1): diffuse cerebral and cerebellar atrophy - intractable seizures - progressive microcephaly syndrome (OMIM:615760, 4/4)
- RARS2 (arginyl-tRNA synthetase 2, mitochondrial): pontocerebellar hypoplasia type 6 (OMIM:611523)
- RNASEH2A (ribonuclease H2 subunit A): Aicardi-Goutieres syndrome 4 (OMIM:610333)
- RNASEH2C (ribonuclease H2 subunit C): Aicardi-Goutieres syndrome 3 (OMIM:610329)
- RNF113A (ring finger protein 113A): trichothiodystrophy 5, nonphotosensitive (OMIM:300953, 2/2)
- RNU4-2 (RNA, U4 small nuclear 2): neurodevelopmental disorder with hypotonia, brain anomalies, distinctive facies, and absent language (OMIM:620851, 10/11)
- SCN8A (sodium voltage-gated channel alpha subunit 8): developmental and epileptic encephalopathy, 13 (OMIM:614558)
- SEPSECS (Sep (O-phosphoserine) tRNA:Sec (selenocysteine) tRNA synthase): pontocerebellar hypoplasia type 2D (OMIM:613811); Pontocerebellar hypoplasia type 2 (ORPHA:2524, frequent)
- SLC1A4 (solute carrier family 1 member 4): spastic tetraplegia-thin corpus callosum-progressive postnatal microcephaly syndrome (OMIM:616657)
- SLC25A46 (solute carrier family 25 member 46): Pontocerebellar hypoplasia type 1 (ORPHA:2254, frequent)
- SLC2A1 (solute carrier family 2 member 1): Classic glucose transporter type 1 deficiency syndrome (ORPHA:71277, very frequent)
- SLC39A14 (solute carrier family 39 member 14): Dystonia-parkinsonism-hypermanganesemia syndrome (ORPHA:521406, frequent)
- SMPD4 (sphingomyelin phosphodiesterase 4): neurodevelopmental disorder with microcephaly, arthrogryposis, and structural brain anomalies (OMIM:618622, 9/10)
- SNAP29 (synaptosome associated protein 29): CEDNIK syndrome (OMIM:609528, 7/7)
- SPTAN1 (spectrin alpha, non-erythrocytic 1): developmental and epileptic encephalopathy, 5 (OMIM:613477, 3/3)
- STAMBP (STAM binding protein): microcephaly-capillary malformation syndrome (OMIM:614261, 10/10)
- TM2D3 (TM2 domain containing 3): neurocardiorenal malformation syndrome (OMIM:621379, 1/1)
- TOE1 (target of EGR1, exonuclease): pontocerebellar hypoplasia type 7 (OMIM:614969, 12/13)
- TRAPPC6B (trafficking protein particle complex subunit 6B): neurodevelopmental disorder with microcephaly, epilepsy, and brain atrophy (OMIM:617862, 6/6)
- TREX1 (three prime repair exonuclease 1): Aicardi-Goutieres syndrome 1 (OMIM:225750)
- TSEN15 (tRNA splicing endonuclease subunit 15): pontocerebellar hypoplasia, type 2F (OMIM:617026, 4/4); Pontocerebellar hypoplasia type 2 (ORPHA:2524, frequent)
- TSEN2 (tRNA splicing endonuclease subunit 2): pontocerebellar hypoplasia type 2B (OMIM:612389, 3/3); Pontocerebellar hypoplasia type 2 (ORPHA:2524, frequent)
- TSEN34 (tRNA splicing endonuclease subunit 34): Pontocerebellar hypoplasia type 2 (ORPHA:2524, frequent)
- TSEN54 (tRNA splicing endonuclease subunit 54): Pontocerebellar hypoplasia type 2 (ORPHA:2524, frequent); pontocerebellar hypoplasia type 2A (OMIM:277470, 33/33)
- TUBGCP2 (tubulin gamma complex component 2): pachygyria, microcephaly, developmental delay, and dysmorphic facies, with or without seizures (OMIM:618737, 4/4)
- VARS1 (valyl-tRNA synthetase 1): neurodevelopmental disorder with microcephaly, seizures, and cortical atrophy (OMIM:617802, 2/2)
- VPS53 (VPS53 subunit of GARP complex): pontocerebellar hypoplasia type 2E (OMIM:615851)
- VRK1 (VRK serine/threonine kinase 1): Pontocerebellar hypoplasia type 1 (ORPHA:2254, frequent)
- WWOX (WW domain containing oxidoreductase): developmental and epileptic encephalopathy, 28 (OMIM:616211)
- ZNHIT3 (zinc finger HIT-type containing 3): PEHO syndrome (OMIM:260565)
- ZSWIM6 (zinc finger SWIM-type containing 6): neurodevelopmental disorder with movement abnormalities, abnormal gait, and autistic features (OMIM:617865, 3/7)
